Organism: Rattus norvegicus
Source: Alliance of Genome Resources disease annotations
Evidence codes: IEA electronic annotation

Associated genes (1):
- Tecpr2 (tectonin beta-propeller repeat containing 2): implicated via orthology, IEA based on TECPR2 (Hsa)

Disease: hereditary sensory and autonomic neuropathy type 9
A hereditary sensory and autonomic neuropathy characterized by global developmental delay, intellectual disability, hypotonia, dysarthria, abnormal gait, hyporeflexia, and central hypoventilation or apnea that has material basis in homozygous or compound heterozygous mutation in the TECPR2 gene on chromosome 14q32. Additional symptoms due to peripheral neuropathy or autonomic dysfunction are more variable.
Identifier: DOID:0110801
Synonyms: autosomal recessive spastic paraplegia 49; autosomal recessive spastic paraplegia type 49; hereditary sensory and autonomic neuropathy type IX; hereditary sensory and autonomic neuropathy type IX, with developmental delay; hereditary spastic paraplegia 49; HSAN9
Parent terms: is a hereditary sensory and autonomic neuropathy; is a autosomal recessive disease; is a hereditary spastic paraplegia
